# nicotinamide-nucleotide adenylyltransferase activity

Organism: Dictyostelium discoideum
Source: Gene Ontology annotations
Aspect: molecular function
Evidence codes: IBA biological aspect of ancestor; ISS sequence or structural similarity

Catalysis of the reaction: beta-nicotinamide D-ribonucleotide + ATP + H+ = diphosphate + NAD+.

Genes annotated directly (2):
- DDB_G0270172 (hypothetical protein): enables, IBA
- DDB_G0288757 (nicotinamide-nucleotide adenylyltransferase): enables, ISS; IBA

Identifier: GO:0000309
Synonyms: ATP:nicotinamide-nucleotide adenylyltransferase activity
Parent terms: is a adenylyltransferase activity
